Gene list: LETROZOLE
Species: Homo sapiens
Database: Harmonizome dataset DGIdb Drug Targets 2026
Description: A triazole that has formula C17H11N5. (Chemical Entities of Biological Interest Ontology, CHEBI_6413)
Link: https://dgidb.org/results?searchType=drug&searchTerms=LETROZOLE
Set type: drug
Association: protein-drug associations by data aggregation and curation
Measurement: association by data aggregation

Genes (17):
CCDC148, ZNF613, CYP2A6, CYP19A1, SFTPA1, CDKN2A, CYP1B1, RB1, MMP2, CTNNB1, PGR, ESR1, ERBB2, KIT, PIK3CA, PTEN, CYP3A4
